# embryonic placenta morphogenesis (GO:0060669)

Organism: Rattus norvegicus
Source: miEAA, GO Annotations indirect mature

microRNAs (2):
- rno-miR-222-3p
- rno-miR-221-3p
